Set: G12793SR
Species: Homo sapiens
Database: Enrichr library GlyGen Glycosylated Proteins 2022
Set type: proteins carrying a glycan
Resource: https://www.glygen.org/

Genes (43):
UMOD, LPA, F2, AXL, LAMA2, PTGDS, SEMA4B, MEGF8, SERPINA5, KNG1, PLG, ADGRL4, LRG1, TREML2, SERPINA1, SERPINA3, ORM2, MMRN2, FBN1, CPB2, LGALS3BP, PON1, CD59, PTPRK, EGFR,
ORM1, CPN2, EPO, ITIH4, WFDC2, VNN1, MMRN1, PTPRF, DPP4, CP, F9, MET, FZD6, HP, ATRN, MSLN, MGAM, OSMR
